resistance to chemicals: decreased (ammonium chloride)
Saccharomyces cerevisiae S288C, Saccharomyces Genome Database phenotype annotations

Parent terms: is a resistance to chemicals: decreased

Genes whose perturbation gives this phenotype (3):
- CHS5 (Chs5p): null, classical genetics, ammonium sensitivity is reduced upon expression of TRP1, addition of 0.02% tryptophan or overexpress PMID:33978245
- GGA1 (ubiquitin-binding protein): null, classical genetics, ammonium sensitive relative to wt PMID:33978245
- RCY1 (Rcy1p): null, classical genetics, ammonium sensitive relative to wt PMID:33978245
